# Darapladib

Organism: Homo sapiens
Source: DSigDB
Evidence: text mining of abstracts

Genes named with it (1):
- PLA2G7 (phospholipase A2 group VII): PMID 24378325, 23385210, 21982651, 21982651, 24586490, 20386757
